Edwards syndrome
Homo sapiens, Enrichr library Rare Diseases AutoRIF Gene Lists

Set type: genes associated with a disease
Resource: https://amp.pharm.mssm.edu/geneshot/

Genes (135):
- AFP (alpha fetoprotein)
- CA3 (carbonic anhydrase 3)
- CAD (carbamoyl-phosphate synthetase 2, aspartate transcarbamylase, and dihydroorotase)
- KIT (KIT proto-oncogene, receptor tyrosine kinase)
- BRCA2 (BRCA2 DNA repair associated)
- HLA-B (major histocompatibility complex, class I, B)
- WRN (WRN RecQ like helicase)
- LMNA (lamin A/C)
- FRY (FRY microtubule binding protein)
- F2 (coagulation factor II, thrombin)
- NAV1 (neuron navigator 1)
- TLE5 (TLE family member 5, transcriptional modulator)
- UBE3A (ubiquitin protein ligase E3A)
- CRP (C-reactive protein)
- MOS (MOS proto-oncogene, serine/threonine kinase)
- CHAT (choline O-acetyltransferase)
- C2 (complement C2)
- CA1 (carbonic anhydrase 1)
- C1QB (complement C1q B chain)
- CSF1R (colony stimulating factor 1 receptor)
- CASP3 (caspase 3)
- C3 (complement C3)
- EPHX1 (epoxide hydrolase 1)
- HMOX1 (heme oxygenase 1)
- PRKN (parkin RBR E3 ubiquitin protein ligase)
- CD4 (CD4 molecule)
- INA (internexin neuronal intermediate filament protein alpha)
- SRC (SRC proto-oncogene, non-receptor tyrosine kinase)
- CPM (carboxypeptidase M)
- BCR (BCR activator of RhoGEF and GTPase)
- RHO (rhodopsin)
- NUCLEOLIN (nucleolin multifunctional protein)
- ADAM12 (ADAM metallopeptidase domain 12)
- TIMM8A (translocase of inner mitochondrial membrane 8A)
- MSC (musculin)
- BAD (BCL2 associated agonist of cell death)
- CFTR (CF transmembrane conductance regulator)
- SPAST (spastin)
- MSH6 (mutS homolog 6)
- SERPINA1 (serpin family A member 1)
- NODAL (nodal growth differentiation factor)
- CD2AP (CD2 associated protein)
- SCN5A (sodium voltage-gated channel alpha subunit 5)
- CD19 (CD19 molecule)
- PGC (progastricsin)
- INPP5E (inositol polyphosphate-5-phosphatase E)
- TTPA (alpha tocopherol transfer protein)
- CASP1 (caspase 1)
- IL10 (interleukin 10)
- ADRA2A (adrenoceptor alpha 2A)
- STS (steroid sulfatase)
- NEK8 (NIMA related kinase 8)
- PTGS2 (prostaglandin-endoperoxide synthase 2)
- NPHS2 (NPHS2 stomatin family member, podocin)
- ADIPOQ (adiponectin, C1Q and collagen domain containing)
- GALE (UDP-galactose-4-epimerase)
- AVP (arginine vasopressin)
- APC (APC regulator of Wnt signaling pathway)
- COL11A1 (collagen type XI alpha 1 chain)
- BRCA1 (BRCA1 DNA repair associated)
- POLK (DNA polymerase kappa)
- CD68 (CD68 molecule)
- C7 (complement C7)
- SIRT1 (sirtuin 1)
- HPRT1 (hypoxanthine phosphoribosyltransferase 1)
- KY (kyphoscoliosis peptidase)
- CETP (cholesteryl ester transfer protein)
- FMR1 (fragile X messenger ribonucleoprotein 1)
- TEF (TEF transcription factor, PAR bZIP family member)
- STAR (steroidogenic acute regulatory protein)
- G6PD (glucose-6-phosphate dehydrogenase)
- PTPN11 (protein tyrosine phosphatase non-receptor type 11)
- NPHS1 (NPHS1 adhesion molecule, nephrin)
- GLA (galactosidase alpha)
- HP (haptoglobin)
- TNF (tumor necrosis factor)
- CRH (corticotropin releasing hormone)
- MTHFR (methylenetetrahydrofolate reductase)
- GATA1 (GATA binding protein 1)
- CC2D2A (coiled-coil and C2 domain containing 2A)
- MSH2 (mutS homolog 2)
- MTOR (mechanistic target of rapamycin kinase)
- CCL2 (C-C motif chemokine ligand 2)
- LDLR (low density lipoprotein receptor)
- ACE (angiotensin I converting enzyme)
- NMS (neuromedin S)
- TCOF1 (treacle ribosome biogenesis factor 1)
- MTRR (5-methyltetrahydrofolate-homocysteine methyltransferase reductase)
- NNT (nicotinamide nucleotide transhydrogenase)
- NPS (neuropeptide S)
- APOE (apolipoprotein E)
- DCC (DCC netrin 1 receptor)
- TOR1A (torsin family 1 member A)
- PAH (phenylalanine hydroxylase)
- SCD (stearoyl-CoA desaturase)
- ACTB (actin beta)
- FAS (Fas cell surface death receptor)
- TG (thyroglobulin)
- SPART (spartin)
- BAX (BCL2 associated X, apoptosis regulator)
- C5 (complement C5)
- PMS2 (PMS1 homolog 2, mismatch repair system component)
- OPTN (optineurin)
- MEN1 (menin 1)
- SHBG (sex hormone binding globulin)
- MSN (moesin)
- PAX6 (paired box 6)
- GAN (gigaxonin)
- CPD (carboxypeptidase D)
- POMC (proopiomelanocortin)
- CD86 (CD86 molecule)
- FGF2 (fibroblast growth factor 2)
- ARL13B (ARF like GTPase 13B)
- ARC (activity regulated cytoskeleton associated protein)
- FGR (FGR proto-oncogene, Src family tyrosine kinase)
- SMPD1 (sphingomyelin phosphodiesterase 1)
- COMT (catechol-O-methyltransferase)
- COL2A1 (collagen type II alpha 1 chain)
- CCN2 (cellular communication network factor 2)
- ACR (acrosin)
- CDKN1C (cyclin dependent kinase inhibitor 1C)
- PIP (prolactin induced protein)
- FBN1 (fibrillin 1)
- HTT (huntingtin)
- SHH (sonic hedgehog signaling molecule)
- MLH1 (mutL homolog 1)
- TTR (transthyretin)
- ITCH (itchy E3 ubiquitin protein ligase)
- ATM (ATM serine/threonine kinase)
- COL4A4 (collagen type IV alpha 4 chain)
- CD14 (CD14 molecule)
- CD5 (CD5 molecule)
- HBA1 (hemoglobin subunit alpha 1)
- C6 (complement C6)
- CDKN2A (cyclin dependent kinase inhibitor 2A)
